Phenotype: Macrozoospermia
Species: Homo sapiens
Database: Human Phenotype Ontology gene annotations
Description: Increased size of the head of sperm.
Identifier: HP:0025437
Synonyms: Macrocephalic sperm head
Parent terms: is a Abnormal sperm head morphology

Genes with this phenotype in their diseases (3):
- AURKC (aurora kinase C): spermatogenic failure 5 (OMIM:243060, 2/2)
- CFAP91 (cilia and flagella associated protein 91): spermatogenic failure 51 (OMIM:619177, 6/6)
- NUP210L (nucleoporin 210 like): spermatogenic failure 97 (OMIM:621057, 1/1)
